# Sezary Syndrome

Organism: Homo sapiens
Source: miEAA, MNDR precursor

microRNAs (12):
hsa-mir-1184-1, hsa-mir-124-2, hsa-mir-124-3, hsa-mir-151a, hsa-mir-1972-1, hsa-mir-203a, hsa-mir-371a, hsa-mir-451a, hsa-mir-486-1, hsa-mir-509-1, hsa-mir-663a, hsa-mir-664a
